chloroplast ribosome
Arabidopsis thaliana, Gene Ontology annotations

A ribosome contained within a chloroplast.

Identifier: GO:0043253
Parent terms: is a plastid ribosome; part of chloroplast stroma
Aspect: cellular component
Evidence codes: IPI physical interaction; ISS sequence or structural similarity

Genes annotated directly (2):
- emb2726 (elongation factor Ts family protein): located in, ISS
- EMB3129 (GTP-binding family protein): colocalizes with, IPI with emb2394, PRPL35 PMID:29038916
